abnormality of connective tissue
Homo sapiens, Harmonizome dataset HPO Gene-Disease Associations

Any abnormality of the soft tissues, including both connective tissue (tendons, ligaments, fascia, fibrous tissues, and fat). (Human Phenotype Ontology, HP_0003549)

Link: http://compbio.charite.de/hpoweb/showterm?id=HP:0003549
Set type: phenotype
Association: gene-phenotype associations by mapping disease genes to disease phenotypes
Measurement: association by data aggregation

Genes (748):
ABCA4, ABCC6, ABCC8, ABCC9, ABCD3, ABCD4, ABHD12, ACADS, ACTA1, ACTC1, ACTG2, ACTN2, ADA2, ADAMTS2, ADAMTSL2, AGA, AGGF1, AGPAT2, AIFM1, AIMP1, AKT1, AKT2, ALDH18A1, ALG1, ALG13,
ALG3, ALMS1, ALPL, ALS2, ALX3, AMER1, AMH, AMHR2, ANKH, ANTXR1, ANTXR2, AP1S2, AP2S1, AP4E1, AP4S1, APC, AR, ARID1A, ARID1B, ARL2BP, ARL6, ARSB, ARVCF, ARX, ASXL1,
ATP10A, ATP6V0A2, ATP7A, ATP7B, ATR, ATRX, B3GALT6, B3GAT3, B3GLCT, B4GALT7, BAG3, BANF1, BAZ1B, BCOR, BCR, BDNF, BEST1, BHLHA9, BICD2, BIN1, BLNK, BMP1, BMP4, BMPER, BPNT2,
BRCA2, BRIP1, BSCL2, BTK, C19orf12, CA4, CANT1, CAPN3, CASR, CAV1, CAVIN1, CBS, CC2D2A, CCBE1, CCDC22, CCN2, CCN6, CCR6, CD79A, CD79B, CD96, CDC6, CDH3, CDHR1, CDKN1A,
CDKN1B, CDKN1C, CDKN2B, CDKN2C, CDT1, CERKL, CFAP418, CHAT, CHD7, CHL1, CHMP1A, CHRNA1, CHRNB1, CHRND, CHRNE, CHRNG, CHST14, CHST3, CHUK, CLCF1, CLDN19, CLIC2, CLIP2, CLMP, CLRN1,
CNGA1, CNGB1, CNTN1, CNTN4, COL11A1, COL11A2, COL12A1, COL17A1, COL1A1, COL1A2, COL2A1, COL3A1, COL5A1, COL5A2, COL6A1, COL6A2, COL6A3, COL7A1, COMT, COX7B, CPLANE1, CPT2, CRB1, CRBN, CREBBP,
CRKL, CRLF1, CRX, CRYAB, CSRP3, CTDP1, CTNND2, CUL4B, CYBA, CYBB, CYFIP1, CYP27A1, DACT1, DAG1, DDIT3, DDR2, DES, DHCR24, DHCR7, DHDDS, DHODH, DIS3L2, DLL3, DMD, DMPK,
DNM2, DNMT3A, DNMT3B, DOK7, DOLK, DPAGT1, DPM1, DPM2, DRD5, DSE, DSG2, DST, DUOX2, DUOXA2, DYM, DYNC2H1, DYNC2I1, DYNC2I2, DYSF, ECE1, ECEL1, ECM1, EFEMP2, EFNB1, EHMT1,
ELN, ELOVL4, EMD, EMG1, EOGT, EPHX1, ERBB3, ERCC1, ERCC2, ERCC3, ERCC4, ERCC5, ERCC6, ERCC8, ESCO2, EXOSC3, EXT1, EXT2, EYS, EZH2, FAM161A, FAM20C, FANCA, FANCB, FANCC,
FANCD2, FANCE, FANCF, FANCG, FANCI, FANCL, FANCM, FAT4, FBLN5, FBN1, FBN2, FERMT1, FGD1, FGF23, FGFR1, FGFR2, FGFR3, FH, FHL1, FHL2, FIG4, FKBP10, FKBP14, FKRP, FKTN,
FLCN, FLNA, FLNB, FLVCR1, FLVCR2, FOS, FRAS1, FREM1, FREM2, FSCN2, FTO, FUCA1, FUZ, GABRD, GAD1, GALNS, GATA2, GATA3, GATA4, GATA6, GATAD1, GBA1, GBE1, GCK, GDAP1,
GDF5, GJA1, GJB1, GJB2, GJC2, GLB1, GLE1, GLI3, GLRA1, GLRB, GLUL, GMPPB, GNA11, GNE, GNPAT, GNPTAB, GNPTG, GNS, GORAB, GP1BB, GPC3, GPC4, GPC6, GPHN, GRIP1,
GSC, GTF2H5, GTF2I, GTF2IRD1, GUCA1B, GUSB, H19, HBA1, HBA2, HCCS, HDAC4, HDAC8, HES7, HESX1, HFE, HGD, HGSNAT, HIC1, HIRA, HLA-DRB1, HOXD13, HRAS, HSPD1, HSPG2, HYLS1,
IBA57, IDH3B, IDS, IDUA, IFT80, IGF2, IGHM, IGHMBP2, IGLL1, IKBKG, IMPDH1, IMPG2, INPP5E, INS, INSR, IRF5, IRX5, ITCH, ITGA6, ITGB4, IYD, KAT6B, KCNA1, KCNAB2, KCNJ1,
KCNJ11, KCNJ8, KCNQ1OT1, KDM5C, KDM6A, KIAA0319L, KIF11, KIF5C, KIF7, KIT, KIZ, KLHL41, KLHL7, KLLN, KMT2D, KRT1, KRT14, KRT5, L1CAM, LAMA2, LAMA3, LAMA4, LAMB3, LAMC2, LARGE1,
LBR, LCK, LDB3, LEMD3, LETM1, LFNG, LHX3, LHX4, LIAS, LIFR, LIMK1, LIPA, LMBR1, LMNA, LMNB2, LPIN2, LRAT, LRP2, LRRC8A, LTBP4, MAFB, MAGEL2, MAK, MAN2B1, MAPK1,
MASP1, MBTPS2, MECP2, MED12, MEGF10, MEGF8, MEIS2, MEN1, MERTK, MESP2, MGP, MKS1, MLH1, MMP1, MMP2, MPST, MSH2, MSH6, MT-CO1, MT-CO2, MT-CO3, MT-ND1, MT-ND4, MT-ND5, MT-ND6,
MT-TF, MT-TH, MT-TK, MT-TL1, MT-TP, MT-TQ, MT-TS1, MT-TS2, MT-TW, MTM1, MUSK, MYBPC1, MYBPC3, MYH3, MYH6, MYH7, MYH8, MYOT, MYPN, NAA10, NCF1, NCF2, NCSTN, NDE1, NEB,
NEK2, NELFA, NEU1, NEXN, NFIX, NIPBL, NLRP3, NOD2, NOG, NOTCH1, NOTCH2, NOTCH3, NR2E3, NR4A2, NRL, NSD1, NSD2, NSDHL, NSUN2, NT5C2, NTRK1, OCA2, OCRL, OFD1, ORC1,
ORC4, ORC6, P3H1, PAFAH1B1, PALB2, PAX3, PAX6, PAX8, PCARE, PCNA, PDE6A, PDE6B, PDE6D, PDE6G, PDGFRB, PEX5, PEX7, PHEX, PHF6, PHGDH, PHYH, PIEZO2, PIGA, PIGL, PIK3CA,
PIK3CD, PIK3R1, PIK3R2, PIP5K1C, PITX1, PLCG2, PLEC, PLEKHG5, PLIN1, PLN, PLOD1, PLOD2, PLOD3, PLP1, PMM2, PMS2, POLD1, POMK, POMT1, POMT2, POR, PORCN, POU1F1, PPARG, PPP1R3A,
PPT1, PQBP1, PRCD, PRDM16, PRDM5, PRG4, PRKAR1A, PROM1, PROP1, PRPF3, PRPF31, PRPF4, PRPF6, PRPF8, PRPH2, PSAT1, PSEN1, PSEN2, PSMB8, PTCH1, PTDSS1, PTEN, PTF1A, PTH1R, PTPN11,
PYCR1, RAB18, RAB23, RAB3GAP2, RAB40AL, RAD21, RAD51C, RAF1, RAPSN, RARB, RBM20, RBM28, RBP3, RDH12, RFC2, RGR, RHO, RIN2, RLBP1, RNU4ATAC, ROM1, ROR2, RP1, RP2, RP9,
RPE65, RPGR, RPGRIP1L, RPS6KA3, RUNX2, RYR1, SAG, SALL1, SAT1, SATB2, SCARF2, SCN4A, SCN5A, SDHA, SDHAF1, SDHB, SDHC, SDHD, SELENON, SEMA3E, SEMA4A, SEMA5A, SEPSECS, SERPINH1, SETBP1,
SGCA, SGCD, SGCG, SH2B1, SH3BP2, SH3PXD2B, SHANK3, SHH, SIL1, SKI, SLC12A1, SLC12A3, SLC12A6, SLC16A2, SLC25A19, SLC26A2, SLC29A3, SLC2A10, SLC2A2, SLC35A3, SLC39A13, SLC5A5, SLC6A5, SLC7A14, SLC9A6,
SLCO5A1, SLX4, SMAD3, SMAD4, SMARCA2, SMARCA4, SMARCB1, SMARCE1, SMC1A, SMC3, SMOC1, SNRNP200, SNRPN, SOX10, SOX11, SOX18, SPART, SPATA7, SPEG, SPRED1, SRCAP, SRD5A3, STAC3, STAT3, STRA6,
SULF1, TAFAZZIN, TBC1D20, TBL2, TBX1, TBX15, TBX2, TBX3, TBX4, TCAP, TCF3, TCTN3, TFAP2A, TG, TGFB1, TGFB2, TGFBI, TGFBR1, TGFBR2, TGM1, THRA, THRB, TMCO1, TMEM216, TMEM67,
TMEM70, TMPO, TNFRSF1A, TNNC1, TNNI2, TNNI3, TNNT1, TNNT2, TNNT3, TNPO3, TNXB, TOPORS, TP63, TPI1, TPM1, TPM2, TPM3, TPO, TREM2, TRHR, TRIP11, TRPS1, TRPV3, TRPV4, TSC1,
TSC2, TSEN54, TSHB, TSHR, TTC7A, TTC8, TTN, TUB, TUBB3, TULP1, TXNRD2, TYROBP, UBA1, UBE3A, UFD1, UPF3B, UROD, UROS, USH2A, VANGL1, VANGL2, VCL, VDR, VIPAS39, VPS33B,
VPS53, VRK1, VTI1A, WASHC5, WDR19, WDR35, WNT5A, WNT7A, WRN, WT1, XYLT1, YWHAE, ZBTB20, ZBTB24, ZC4H2, ZDHHC9, ZEB1, ZFPM2, ZMPSTE24, ZNF335, ZNF469, ZNF513, ZNF592
